Organism: Homo sapiens
Source: Enrichr library Rummagene signatures
Set type: gene sets mined from supplementary tables of open-access papers
Resource: https://rummagene.com/

Labelled up (113):
- ITGBL1 (integrin subunit beta like 1)
- RAB27B (RAB27B, member RAS oncogene family)
- CCN2 (cellular communication network factor 2)
- NRIP3 (nuclear receptor interacting protein 3)
- CCN1 (cellular communication network factor 1)
- LIF (LIF interleukin 6 family cytokine)
- GABRB3 (gamma-aminobutyric acid type A receptor subunit beta3)
- ENDOD1 (endonuclease domain containing 1)
- KCNK2 (potassium two pore domain channel subfamily K member 2)
- DCLK3 (doublecortin like kinase 3)
- AHNAK2 (AHNAK nucleoprotein 2)
- ATP6V0A4 (ATPase H+ transporting V0 subunit a4)
- MYLK2 (myosin light chain kinase 2)
- KRT80 (keratin 80)
- RND1 (Rho family GTPase 1)
- SDK2 (sidekick cell adhesion molecule 2)
- TWIST1 (twist family bHLH transcription factor 1)
- TGFB2 (transforming growth factor beta 2)
- METTL27 (methyltransferase like 27)
- SCX (scleraxis bHLH transcription factor)
- CCDC68 (coiled-coil domain containing 68)
- APOLD1 (apolipoprotein L domain containing 1)
- GRIA3 (glutamate ionotropic receptor AMPA type subunit 3)
- BEGAIN (brain enriched guanylate kinase associated)
- CLBA1 (clathrin binding box of aftiphilin containing 1)
- HOXD8 (homeobox D8)
- NLRC3 (NLR family CARD domain containing 3)
- CD44 (CD44 molecule (IN blood group))
- SLC41A2 (solute carrier family 41 member 2)
- TGFB3 (transforming growth factor beta 3)
- SRPX (sushi repeat containing protein X-linked)
- TTC9 (tetratricopeptide repeat domain 9)
- COL8A2 (collagen type VIII alpha 2 chain)
- PFKP (phosphofructokinase, platelet)
- NGFR (nerve growth factor receptor)
- SHISA3 (shisa family member 3)
- INSC (INSC spindle orientation adaptor protein)
- ITGA11 (integrin subunit alpha 11)
- AKIP1 (A-kinase interacting protein 1)
- PANX1 (pannexin 1)
- NKD2 (NKD inhibitor of Wnt signaling pathway 2)
- PPM1E (protein phosphatase, Mg2+/Mn2+ dependent 1E)
- MTHFD2 (methylenetetrahydrofolate dehydrogenase (NADP+ dependent) 2, methenyltetrahydrofolate cyclohydrolase)
- INHBA (inhibin subunit beta A)
- TSPAN17 (tetraspanin 17)
- CHI3L1 (chitinase 3 like 1)
- CERKL (CERK like autophagy regulator)
- PIEZO2 (piezo type mechanosensitive ion channel component 2)
- CDH11 (cadherin 11)
- RASD1 (ras related dexamethasone induced 1)
- DRP2 (dystrophin related protein 2)
- FGFR2 (fibroblast growth factor receptor 2)
- MAP6 (microtubule associated protein 6)
- CYSLTR1 (cysteinyl leukotriene receptor 1)
- VCAN (versican)
- SPHK1 (sphingosine kinase 1)
- TRPM6 (transient receptor potential cation channel subfamily M member 6)
- FBXL2 (F-box and leucine rich repeat protein 2)
- PLCXD2 (phosphatidylinositol specific phospholipase C X domain containing 2)
- MMEL1 (membrane metalloendopeptidase like 1)
- CATSPER4 (cation channel sperm associated 4)
- NCAM1 (neural cell adhesion molecule 1)
- STC1 (stanniocalcin 1)
- SEMA3D (semaphorin 3D)
- MGP (matrix Gla protein)
- DKK3 (dickkopf Wnt signaling pathway inhibitor 3)
- GASK1B (golgi associated kinase 1B)
- VWA5A (von Willebrand factor A domain containing 5A)
- DUSP26 (dual specificity phosphatase 26)
- CILP (cartilage intermediate layer protein)
- RFLNA (refilin A)
- PLCG2 (phospholipase C gamma 2)
- CKAP4 (cytoskeleton associated protein 4)
- SCN1B (sodium voltage-gated channel beta subunit 1)
- SLC2A13 (solute carrier family 2 member 13)
- FAM167A (family with sequence similarity 167 member A)
- ASPHD2 (aspartate beta-hydroxylase domain containing 2)
- ST8SIA2 (ST8 alpha-N-acetyl-neuraminide alpha-2,8-sialyltransferase 2)
- PHLDA3 (pleckstrin homology like domain family A member 3)
- CCDC136 (coiled-coil domain containing 136)
- RTN4 (reticulon 4)
- OTULIN (OTU deubiquitinase with linear linkage specificity)
- AZIN2 (antizyme inhibitor 2)
- CNKSR1 (connector enhancer of kinase suppressor of Ras 1)
- GPX3 (glutathione peroxidase 3)
- CXCR6 (C-X-C motif chemokine receptor 6)
- FHL1 (four and a half LIM domains 1)
- RDH12 (retinol dehydrogenase 12)
- SYNPO2L (synaptopodin 2 like)
- FZD1 (frizzled class receptor 1)
- HEBP2 (heme binding protein 2)
- RGS11 (regulator of G protein signaling 11)
- PI16 (peptidase inhibitor 16)
- PRRX2 (paired related homeobox 2)
- LRRN2 (leucine rich repeat neuronal 2)
- PCSK1 (proprotein convertase subtilisin/kexin type 1)
- NUPR1 (nuclear protein 1, transcriptional regulator)
- CAPG (capping actin protein, gelsolin like)
- ILDR2 (immunoglobulin like domain containing receptor 2)
- SRGAP3 (SLIT-ROBO Rho GTPase activating protein 3)
- MEOX1 (mesenchyme homeobox 1)
- SERPINB1 (serpin family B member 1)
- SH3PXD2B (SH3 and PX domains 2B)
- UCK2 (uridine-cytidine kinase 2)
- SCML4 (Scm polycomb group protein like 4)
- ARHGDIG (Rho GDP dissociation inhibitor gamma)
- THBS4 (thrombospondin 4)
- ZNF853 (zinc finger protein 853)
- PRSS12 (serine protease 12)
- RUNX2 (RUNX family transcription factor 2)
- ECRG4 (ECRG4 augurin precursor)
- CALHM5 (calcium homeostasis modulator family member 5)
- TMEM200A (transmembrane protein 200A)

Set: PMC7060963-395 2020 784 MOESM3 ESM.xlsx-UP CH HF-Gene ID
Study: PMC7060963
